# ceramide cholinephosphotransferase activity

Organism: Rattus norvegicus
Source: Gene Ontology annotations
Aspect: molecular function
Evidence codes: IBA biological aspect of ancestor; ISO sequence orthology; ISS sequence or structural similarity

Catalysis of the reaction: CDP-choline + ceramide = CMP + H+ + sphingomyelin.

Genes annotated directly (2):
- Sgms1 (sphingomyelin synthase 1): enables, ISS; IBA; ISO
- Sgms2 (sphingomyelin synthase 2): enables, IBA; ISO

Identifier: GO:0047493
Parent terms: is a phosphotransferase activity, for other substituted phosphate groups
